# oculocutaneous albinism type III

Organism: Homo sapiens
Source: Rat Genome Database disease ontology annotations
Evidence codes: EXP inferred from experiment; IAGP association of genotype and phenotype

An oculocutaneous albinism that has material basis in an autosomal recessive mutation of the TYRP1 gene on chromosome 9p23.

Genes annotated directly (1):
- TYRP1 (tyrosinase related protein 1): EXP from CTD; IAGP from ClinVar; IAGP from OMIM; 5 more

Identifier: DOID:0070097
Synonyms: albinism 3; albinism III; OCA3; oculocutaneous albinism type 3; ROCA; rufous OCA
Parent terms: is a Nonsyndromic Oculocutaneous Albinism
